# MNT (MAX network transcriptional repressor)

Organism: Homo sapiens
Source: ChEA3, ReMap ChIP-seq library
Content: genes near the strongest ChIP-seq peaks of the factor, merged over experiments

Putative targets (1446):
MIR4669, MIR5684, JUNB, RNU6-450P, PRDX2, PIEZO1, EEIG1, MIR21, LINC01977, UPK2, BCL9L, MIR4492, RNASEH2A, SULF2, MIR4505, NPB, HSPB1, ALYREF, PEDS1-UBE2V1, PEDS1, NDOR1, TMEM203, MIR661, ANAPC11, TPRN,
RNF208, MAFK, WDR24, CBX4, FBXL16, PCYT2, IRF2BPL, JMJD8, RN7SL688P, CYSRT1, MIDN, PUSL1, RHOF, ZMYND8, CIRBP, ACAP3, LINC01089, SDC4, SETD1B, RNF224, STUB1, LINC02288, MLPH, MIR6727, METRN,
ZC3H10, ESYT1, RALGDS, RPL41, SLC34A3, EFNA3, ATP5F1D, NHERF1, MIR3615, SSNA1, ANAPC2, H3C4, H2AC7, FOSB, DPM2, CBX8, H2BC7, PER1, SSH3, MIR23A, MIR27A, MIR24-2, H2BC8, H2AC8, UBE2V1,
H4C5, RHBDL1, LINC02481, MIR6726, ERCC1, S100P, PTPN6, TUBB, H3C6, NIBAN2, NHERF2, RNU7-1, PPM1N, NPW, ZNF598, RN7SL219P, H4C4, VAMP2, CXXC5-AS1, H1-3, LINC02482, C12orf57, MDC1, ANTKMT, INTS11,
CPTP, TBL3, NOXO1, GFER, RTN2, RAD9A, CXXC5, CBARP, BEST2, SKI, RNF151, MAP2K3, TMEM210, RPS2, SNHG9, SNORA78, TMEM107, SEMA4C, BORCS6, EFNA4, SNORD118, SIRT7, LRRC26, PA2G4, SNORA64,
PPFIA3, SYNGR3, C19orf73, VASP, CIRBP-AS1, CCDC85C, H4C6, MRGBP, MIR3621, SNORA10, ZBTB7B, NEAT1, PPP1R37, CLDN9, TUBB4B, SLC1A5, SLC2A4, SYS1, GEMIN7-AS1, HES1, TM7SF2, CDT1, ARHGDIA, CLDN7, FLAD1,
TAS1R3, ZNHIT2, RHOT2, FAM131A, MIR6883, YBX2, NDUFB10, LENEP, CTDNEP1, TNFRSF12A, OGFR, ANKRD39, ELP5, CCND1, SYS1-DBNDD2, CLDN6, ANKRD23, LIN7B, OGFR-AS1, PARD6B, METRNL, TAPBP, DNASE1L2, MRFAP1L1, CABLES2,
HNRNPL, H4C7, N4BP3, TMEM88, LTBP3, H2BC6, THOC6, CSNK1D, HCFC1R1, ALDH3B1, RPL3L, H3C7, CYB5D1, MIR4258, GABARAP, METTL27, LINC01273, TLCD3B, CKS1B, H2BC9, COL9A3, PPP1R14B, SHC1, PHF23, MRPL49,
RGL2, RN7SL215P, ZNRD2-DT, ZNRD2, FOS, FAU, MAFG, MIR6787, MILIP, PLEC, MIR200CHG, RTN4RL1, FAM89B, CLIC1, MSH5, E4F1, MSH5-SAPCD1, UNC93B1, TMBIM1, ZBTB22, KDM6B, MIR200C, CDK5, SLC4A2, PLCB3,
HAGHL, CCDC78, MIR141, FLOT1, FKBP2, ADAM15, IER3-AS1, PRCC, ARRDC1, INTS1, MRPL24, GPR137, C19orf33, DDAH2, PPP1R16A, ACBD4, DPH1, PLCD3, PIP5KL1, AURKB, RPS21, TMEM184A, ID1, IER2, TUBB3,
FOXH1, DVL2, STX10, MIR642A, LINC00592, LINC02874, BLOC1S4, IER3, MIR5188, CIMIP2A, MATCAP1, EHBP1L1, SEMA3B-AS1, SEMA3B, TSC2, UBC, MIR3193, ALDOA, DCST1-AS1, ANKRD13D, NATD1, ZNF580, ZNF581, NTHL1, NOL3,
SNORD66, RABL6, MARK4, GEMIN7, CCDC106, EEF2, H2BC5, TMUB1, FASTK, OVOL1-AS1, CCDC183-AS1, KRT19, TBX2, FAM174C, ACTB, GIPR, ERF, MIR612, ZMYND19, MDC1-AS1, TBX2-AS1, LINC02875, SPSB1, OVOL1, KIFC2,
MIR92B, ASIC3, AGAP3, AHNAK, MUC1, VASN, ZFTRAF1, MIR6075, GRIN1, AXIN1, FLT3LG, MIR6811, LINC01962, SNORD37, SLC16A3, RASSF1-AS1, EIF5A, HGH1, MIR4530, NAT9, FAAP20, STPG3, GSK3A, SLC38A12, MIR6737,
SCARNA12, HSF4, RASSF1, ZMYND10-AS1, PRRC2B, MIR6808, ZFP36, SEPTIN1, MIR6834, GREP1, H1-4, ZNF296, STPG3-AS1, TRIM7, BICDL2, ISG20L2, PSD, LINC00324, GINS2, WDR46, CREB3L4, PWWP2B, ZMYND10, NANOS3, TSTD1,
METTL25B, PFDN6, KRTCAP2, LPCAT1, PTTG1IP, MROH1, PLEKHG2, VEGFB, USP5, TRIM46, CDCA3, SLC39A1, TUSC2, NELFB, ZNF48, CRTC2, LINC01485, MIR6872, MIR6513, MTX1, RNF223, ZNF213-AS1, KRT15, THBS3, OVCA2,
ECI1, ARRDC1-AS1, TRIM41, FBXL15, EHMT1, MIR4638, U2AF2, MRPL28, EFNA1, GET3, EML2, RN7SL836P, BAG5, KLC1, COA8, SKIDA1, MLLT10, PPP4C, KIF17, TFF1, LINC01970, ZNF784, DAXX, PSMA7, SS18L1,
ZNF771, MIR6747, MIR6751, EML2-AS1, EXOC3L1, RNF181, MIR1469, MSRB1, ZNF526, TBX6, DEDD2, AP5B1, MYL11, MIR4513, FOXK2, P4HB, GPT, TBC1D10B, TRADD, MIR6873, CYB561D2, RNU6-927P, USF1, LIN37, U2AF1L4,
PGP, EEF1G, PSENEN, RECQL5, SAP30BP, NPRL2, FBXL8, MIR6088, ZNF213, RNU4-68P, SEMA4B, SLC50A1, PHB2, SLC33A2, ATN1, MYL6B, MIR330, RN7SL353P, RAPGEF1, EMG1, TRIR, LY6G6C, MIR324, F11R, DPM3,
SAMD10, ERLN, HYAL2, LINC01220, EEF1D, BAD, VPS18, E2F4, PDGFB, CCDC183, RAB40C, TIGD5, IGFLR1, PYGO2, ZNF512B, PFDN4, YPEL3, EPHA2, MC1R, RNU6-993P, LINC02289, MARCHF10, PTK6, RN7SL346P, QPCTL,
SNRPD2, RMND5B, PDZD7, WDR90, SFXN3, PRSS8, DNAJC4, CIC, ESYT2, ZDHHC7, NOC2L, CDC42BPG, RNU7-160P, MGAT4B, LINC01730, RBBP8NL, SQSTM1, RHOV, SHARPIN, FBXL18, VAMP5, PRPF6, PDLIM2, KRT80, PYCR3,
ID3, WDR97, TPI1, HEXIM1, HSPA1B, MIR6822, FIBP, CCDC85B, KLHL17, LINC01348, UBL4A, FITM1, KRT18, MIDEAS, LAGE3, GRB7, BAG3, CSK, DCST1, NR2F2-AS1, DAPK3, DCST2, NRL, H3C8, KRT8,
TOR4A, AP2S1, YIF1B, MPIG6B, GPS2, AP1S1, QTGAL, CUEDC2, MIR5787, SYVN1, SPHK2, RARA, C1orf159, RPL18, DCAF11, CTSD, DLG4, GCHFR, KAT8, SNHG32, MIR6732, HSPA1A, CEBPB, HSPA1L, USP39,
BRICD5, IL40, MAF1, H2BC10, SAMD11, HES7, LRRC23, YTHDF1, EIF4G1, PKMYT1, TMEM150A, MIR6827, GBA1, SNORD48, RPL13A, RECQL4, DIDO1, C15orf62, LRRC14, ATP9A, LSMEM2, CELSR2, GID8, PSME1, ARMC7,
SCNN1D, ECH1, SACK1E, GNAI2, STK11, JUP, TET3, WDR6, MIR132, PRKCD, MIR6510, KCNK6, JTB, MIR212, CEBPB-AS1, NRM, ASB13, SLC10A3, CCDC57, PSMG3-AS1, PLEKHN1, DAZAP1, NR2F2, KCNK4, MIR6784,
GADD45GIP1, LINC00659, CISH, MAPKAPK3, MIR639, GATA3, MLLT11, APRT, DNAJB1, MIR4653, GATA3-AS1, MIR5581, BICDL3P, TRIB3, C1orf56, TRAF4, MBTPS1, CASTOR1, DSTN, TLCD1, BFSP1, TSNARE1, FIMP1, RN7SL265P, DOC2A,
CATSPERZ, KIAA0513, ID2-AS1, ID2, KCNK15, BHLHE40-AS1, ZNF703, SNORD52, SBNO2, HSPB6, KCNK15-AS1, PROSER3, ATF4, ABHD11, COPS6, CSRP1, CTSW, CATSPERH, UCKL1, ENTREP3, VPS51, NEK8, TECR, EPS15L1, TONSL,
ESRRA, DDA1, TRPT1, SNORD32A, MIEN1, SCYL1, PSMG3, CCN5, CRIP1, MIR193B, KIF3C, RXRA, MIR6813, BHLHE40, LINC02870, TMEM129, LTBR, TEDC1, H1-5, H2AC16, NUDT22, SLC2A10, TACC3, RN7SL473P, MTSS2,
FOSL1, TUT1, ABHD8, CYP24A1, MIR6815, ACADVL, FRAT2, SNORD33, MIR146B, MIR365A, LY6G6D, LSM2, TSKU, SDF2L1, STMN3, MIR152, GET4, NHSL3, RN7SL12P, ZNF3, EMP2, RTEL1, SNORD34, DGUOK-AS1, MIR193BHG,
SERPINE1, PFN1, TMEM141, MIR4257, MMP25, ENO3, DPH7, JPT2, HYAL1, MIR425, HIC1, CDC25B, SLBP, ZC3H12A, FRMD8, CENPB, COPZ2, H2BC15, SNORD35A, CORO7-PAM16, MYL6, DENND4B, NDUFAF3, TNPO2, H2AC15,
MIR25, LITATS1, SCAMP3, RN7SL619P, RN7SL600P, SMAD7, STX1A, ALOXE3, ULK1, MIR93, UCKL1-AS1, MAZ, CDK4, MARCHF9, EMC9, CYC1, MIR191, CRIP2, PLEKHA6, SNORD4B, NRARP, MIR106B, RNU6-850P, CCDC187, SET,
PIH1D1, HSBP1, SNORD42A, DAND5, BCKDK, MIEF1, SUN1, DYNC2I2, ZFP36L1, GFUS, PRRT2, PPP1R18, CLMB, NCOA3, ALDH16A1, ABCB8, SMIM5, GNB3, LY6G6E, RMDN3, EFEMP2, CIPC, H4C12, SCNN1A, RGS19,
H3C11, GDPD3, LMAN1L, MIR1229, SNORA80C, RTEL1-TNFRSF6B, OPRL1, UBTF, TAF6, CNPY4, SNORD4A, MYO5C, RN7SL381P, MIR6782, ATXN7L3, FBXO31, SH3BP2, SFN, ASAP2, ECE1, MTA2, ERBB3, RN7SL697P, CYB561, PIAS4,
DVL1, NDUFS8, TMC4, C9orf50, GAMT, MCRIP2, LMTK3, CLDN4, TMC6, TFAP4, IFRD2, H4C13, RAD23A, GPSM1, METTL26, MHENCR, MRPL34, B4GALT1-AS1, B4GALT1, KRT7, LRRC24, MIR301B, PLXNA3, CSRNP1, STK40,
GMEB2, DALRD3, NFKB2, IRF2BP1, ADAMTSL4, SPTBN2, LINC01629, PYCR1, GLRX5, LINC01786, NAA38, CHD3, MIR130B, SCARNA13, HMGA1P4, LINC01342, RPS10P7, RINL, GBGT1, AP5S1, TRMT112, SRMS, PRDX5, DUSP1, BNIPL,
POLR3GL, PLEKHG3, ANKRD34A, NT5C, MIR7703, SLC25A45, VGF, ENO2, PNPLA2, ARID1A, RNU6-384P, ANKMY1, NAA80, PBXIP1, HYAL3, HLA-DMA, ANXA9, PFKL, ATG9B, WBP1, SNAI3-AS1, ELMO3, MVD, CARD19, CABLES1,
RNPEPL1, FNDC11, BRD2, INO80B, INO80B-WBP1, CYP27B1, UNC5A, PAGR1, IRF2BP2, VPS37C, NUTF2, DNAJC5, EML3, WFIKKN1, SYNJ2-IT1, SNHG10, ROM1, TRMT61A, ZNF688, ACTL10, SNORD42B, HDGF, HDAC11-AS1, H3C12, H2AC17,
RN7SKP69, CENPT, PPDPF, SH3GL1, FRAT1, MBLAC1, MIR4728, AP4M1, JARID2-AS1, H2BC17, DOT1L, HDAC11, LAMA5, IER5L, NFE2L1, AP3D1, MCM7, LINC01754, ELL, SPACA4, RN7SL66P, UBE2J2, H4C8, TRAM2, CRACR2B,
SCRIB, RPS15, NRSN2-AS1, LSM14B, DEF8, TRAM2-AS1, CCDC116, ADAMTSL4-AS1, SNORD96A, TONSL-AS1, THAP11, NQO2, LINC01011, SLC25A11, B3GNT9, TMC8, NKPD1, C8orf82, UNKL, RNF167, LLGL2, RIPOR3, LIF, SNORA52, C8orf58,
CALML3-AS1, SLC25A39, MYL12A, NADK, PRRT1, TMEM115, RHOD, ZBTB42, YDJC, CYBA, TCEA2, NRSN2, PPT2, MAPK8IP3, SNORD95, PPT2-EGFL8, MOGS, FLNA, MALAT1, EMD, PAM16, SOX18, LENG1, RPL23A, UQCC4,
LSM10, LSM4, PGAP6, GPRIN1, DLL4, SLC17A9, CBR3, HRC, JARID2, MIR554, CALML3, MIR193A, BAZ2A, GLIS2, SCAMP2, RN7SL356P, CFAP45, C20orf144, MIR937, MIR589, MIR4259, NTMT1, CENPA, SLC35F6, IFITM10,
OSM, CD151, MPI, ST6GALNAC4, MIR6769A, DGKH, RNU6-563P, RNF31, PIDD1, OPA3, GPR4, RPLP2, ARHGAP30, PYGB, TFF2, ZFPL1, SERTAD3, NUDT16L1, GALK1, ZNF865, MRFAP1, B3GALT4, SYNGR2, CDCA5, AMOTL2,
MIR6893, SNCB, EIF4E1B, MIR3188, CERK, NECAB3, RPS11, KAZALD1, ATP2C2, BAIAP3, EEF1AKMT3, MEAF6, JUND, GTF3A, H4C2, PRR15L, HES5, TSR1, CHCHD1, MIR6515, SGSM2, LINC00628, MIR7113, PSME2, MIR4281,
PCBP1-AS1, PSRC1, LKAAEAR1, LZTS2, ZSWIM8, SACK1H, IQANK1, GRINA, RNU4ATAC15P, ATXN1, SLC25A10, SAPCD1, MIR4664, SLC6A6, RPS19BP1, SPEF1, WDR38, C2orf68, MIR4292, RN7SL391P, CERS2, RNU1-134P, SEPTIN9, FBXL12, UBL5,
RAB34, SLC25A29, RNU6ATAC7P, CLCN2, MVP, MIR345, SLC16A5, BRMS1, SMARCD2, POLR2H, HS6ST1, TUFT1, H4C11, CHAF1A, TMA7, TMEM91, ZNF785, PANK4, B4GAT1, MAP1LC3B, PREX1, STXBP2, CCDC51, DBP, CALR,
TBC1D22A, MLST8, MYEOV, MIR4284, ELF3-AS1, SNORA17A, H3C2, MCL1, PNKD, RAB13, LIX1L, SH2D5, AKT1, MIR548H2, NEBL, ETS2, SAE1, NEBL-AS1, MIR328, RARG, HIP1R, RNU7-195P, APC2, ZC3H4, CORO7,
C6orf132, MAFF, AAMP, BMP7, PSAP, DNAJA3, METTL1, NECTIN4, H2BC11, H2AC11, TSEN54, POU2F2, E2F1, GPX4, DUSP28, RPL10, PERM1, GPAA1, ORAI3, NDUFAF8, TEPSIN, SPAG7, B3GAT3, MIR4691, RPL35,
NUDT14, LAMTOR4, MAPK3, MIR181C, SNORD35B, MIR6858, RNF39, REXO4, ARPC5L, SPIRE2, SETD1A, MNT, NOP14-AS1, LTC4S, SLC75A1, CASKIN2, SH3GLB2, LIF-AS1, CARM1, CDC42SE1, INHA, H2AC4, MIR181D, RIN1, RNU4-27P,
POLR2E, BIK, ISG15, HCN3, SNHG7, MXRA8, SLC38A1, TPD52L2, MIR4658, HES4, FAM3A, GABPB2, MYADML2, RNU7-26P, LTO1, RNY1P1, TGFB1, ITGB4, KCNK7, BMP7-AS1, NHLRC4, PIGQ, CHRM4, MIGA2, JOSD1,
GTPBP1, GRHL1, MINDY1, TAGLN2, PRKCE, TRAPPC14, PRUNE1, RAB35, PLXNB1, NFKBIA, CFL1, SPATA2L, TNFRSF1A, SAPCD1-AS1, LENG8, SDC1, MRI1, LENG8-AS1, RN7SL499P, CASZ1, CLK2, CCDC88B, RN7SL328P, MRPL12, DRAIC,
MED29, TANGO2, TSPAN17, PLA2G6, ARVCF, ARAP1, KLHDC9, HRAS, PAF1, IER5, GSN-AS1, MIR4429, LRRC56, DCTPP1, LY6G6F, LINC01816, PLXND1, MIR6864, TLR9, ADAMTS13, STARD10, TRIM31-AS1, PCP2, NBEAL2, MIR6886,
GDF15, ZNF335, MIR7155, VARS1, ZMIZ1, POLD4, MIR6865, MYL12B, SNORA70, ZNF764, ZNF750, KIF22, TMEM105, DYNC1H1, ZSCAN21, HEXIM2, RTKN, MIR3189, CCDC9, TRIP6, NR4A1, SNORD59A, ASB6, ZNF205, MIR6847,
NKILA, CPNE7, H4C1, SHMT2, CALML6, MDS2, KLF6, MIR6875, CHPF, TMEM198, FANCA, MIR3132, LINC00111, ZMIZ1-AS1, CBR3-AS1, MIR647, EDC4, RACK1, ATXN2-AS, OBSL1, ATRIP, SOX12, PMEPA1, IRS1, KMT2B,
ATXN2, USHBP1, MDK, PIN1, DIPK1B, TMEM167B, ATP5F1B, RFT1, TSR3, PRICKLE3, GNPTG, RNA5SP124, ZFAND2A, MBOAT7, TSEN34, TMPRSS3, PLA2G15, FIZ1, IL17C, MIR4714, ZNF787, SLC12A9-AS1, VPS28, MAP1LC3A, MIR4692,
RN7SKP249, GNB1, TP53RK, PIM3, PRSS22, EXOSC4, HSDL1, CTBP2, FARSA, RNA5SP429, BCAS4, DNAAF1, MRPL53, PUF60, BBC3, PCK2, CIMIP5, FTSJ3, CBX2, MIR1914, C6orf141, HM13-AS1, RN7SL121P, TRPM4, SIAH2-AS1,
ODAD1, CDH1, UBE2I, SLC35E1, RNU6-497P, PGPEP1, FLYWCH2, SLC2A6, TOR2A, ANKLE1, ABHD16B, BAHCC1, H4C9, EMP3, BAK1, RPL8, PHLDA3, H3C1, CIAO3, SPSB2, FLYWCH1, CCDC12, MIR6850, CALR3, SPINT1-AS1,
MIR4738, PAQR4, INPP5A, C2CD2L, SERPINB6, H2AX, UNK, ZFYVE21, XRCC3, MECR, FAM50A, MIR4654, C19orf44, SLCO4A1, ARPC1B, TWF2, EPN1, COQ5, HAR1A, FUT7, EGFL8, ABCA2, PTRH1, SLC2A1-DT, SRRT,
POLRMT, LDLR, CAPN10-DT, NAPRT, HAR1B, NEURL4, ACTN4, SPINT1, CAPN10, DOP1B, AMDHD2, PTPRU, NXNL2, RNU6-884P, SLC2A1, POFUT4, SNORD83B, LGALS3, CDK5RAP3, FAM120B, C1orf232, ZNF593, RNF10, ANKRD11, ETFB,
ELF3, PTMA, CD2BP2, LINC00316, TOB2, PET100, SPG7, SCARB1, RNU7-38P, XAB2, PTOV1-AS1, GUK1, RN7SL277P, CATSPERG, H1-0, CDH24, H2AC21, BOLA1, RN7SL2, ZNF839, TMUB2
